nervous system cancer
Homo sapiens, Harmonizome dataset DISEASES Curated Gene-Disease Association Evidence Scores

An organ system cancer located_in the nervous sytem that affects the central or peripheral nervous system. (Human Disease Ontology, DOID_3093)

Set type: disease
Association: gene-disease associations by integrating evidence from manual literature curation
Measurement: association by literature curation

Genes (15):
- ERG (ETS transcription factor ERG)
- FEV (FEV transcription factor, ETS family member)
- MYCN (MYCN proto-oncogene, bHLH transcription factor)
- KIF1B (kinesin family member 1B)
- ERBB2 (erb-b2 receptor tyrosine kinase 2)
- ETV1 (ETS variant transcription factor 1)
- PHOX2B (paired like homeobox 2B)
- BARD1 (BRCA1 associated RING domain 1)
- ETV4 (ETS variant transcription factor 4)
- LMO1 (LIM domain only 1)
- RB1 (RB transcriptional corepressor 1)
- FLI1 (Fli-1 proto-oncogene, ETS transcription factor)
- EWSR1 (EWS RNA binding protein 1)
- FUS (FUS DNA/RNA binding protein)
- ALK (ALK receptor tyrosine kinase)
